rno-miR-1949
Rattus norvegicus, miRDB v6.0

Method: targets predicted by MirTarget, scored from 50 to 100; a score above 80 is most likely real

Predicted targets, score 80 to 90 (25):
- Abcb6 (ATP binding cassette subfamily B member 6)
- Cyyr1 (cysteine and tyrosine rich 1)
- Efcab7 (EF-hand calcium binding domain 7)
- Emg1 (EMG1 N1-specific pseudouridine methyltransferase)
- Eny2 (ENY2, transcription and export complex 2 subunit)
- Fntb (farnesyltransferase, CAAX box, subunit beta)
- Fras1 (Fraser extracellular matrix complex subunit 1)
- Gdap2 (ganglioside-induced differentiation-associated-protein 2)
- Gen1 (GEN1 structure-specific endonuclease)
- Glra2 (glycine receptor, alpha 2)
- Gpr160 (G protein-coupled receptor 160)
- Hoxc8 (homeobox C8)
- Magee2 (MAGE family member E2)
- Maml1 (mastermind-like transcriptional coactivator 1)
- Nlrp12 (NLR family, pyrin domain containing 12)
- Nol4 (nucleolar protein 4)
- Oxr1 (oxidation resistance 1)
- Ptpmt1 (protein tyrosine phosphatase, mitochondrial 1)
- Scamp2 (secretory carrier membrane protein 2)
- Sde2 (spliceosome associated SDE2)
- Sorbs2 (sorbin and SH3 domain containing 2)
- Tmem26 (transmembrane protein 26)
- Trim35 (tripartite motif-containing 35)
- Zfp142 (zinc finger protein 142)
- Zkscan8 (zinc finger with KRAB and SCAN domains 8)

Predicted targets, score 90 to 100 (5):
Slc66a3 Srsf4 Klf6 Dusp8 Zfp521
